Relations of Homo sapiens KCNJ10 in MSigDB transcription factor motif sets, through Pathway Commons

KCNJ10 has its expression controlled by EGR1; EGR2; EGR3; GATA1; GTF2A1; GTF2A2; MAZ; MTF1; PAX2; SP1; ZIC2.